Gene set: hsa-miR-591
Species: Homo sapiens
Database: Harmonizome dataset TargetScan Predicted Conserved microRNA Targets
Description: microRNA 591. microRNAs (miRNAs) are short (20-24 nt) non-coding RNAs that are involved in post-transcriptional regulation of gene expression in multicellular organisms by affecting both the stability and translation of mRNAs. miRNAs are transcribed by RNA polymerase II as part of capped and polyadenylated primary transcripts (pri-miRNAs) that can be either protein-coding or non-coding. The primary transcript is cleaved by the Drosha ribonuclease III enzyme to produce an approximately 70-nt stem-loop precursor miRNA (pre-miRNA), which is further cleaved by the cytoplasmic Dicer ribonuclease to generate the mature miRNA and antisense miRNA star (miRNA*) products. The mature miRNA is incorporated into a RNA-induced silencing complex (RISC), which recognizes target mRNAs through imperfect base pairing with the miRNA and most commonly results in translational inhibition or destabilization of the target mRNA. The RefSeq represents the predicted microRNA stem-loop. [provided by RefSeq, Sep 2009] (NCBI Entrez Gene Database, 693176)
Link: http://www.targetscan.org/cgi-bin/targetscan/vert_70/targetscan.cgi?mirg=hsa-miR-591
Set type: microRNA
Association: target gene-microRNA associations predicted using conserved miRNA seed sequences
Measurement: association by computational motif search

Genes (135):
- POLI (DNA polymerase iota)
- CCDC43 (coiled-coil domain containing 43)
- PCDH7 (protocadherin 7)
- THBS2 (thrombospondin 2)
- VPS26A (VPS26 retromer complex component A)
- GABRA2 (gamma-aminobutyric acid type A receptor subunit alpha2)
- CLPX (caseinolytic mitochondrial matrix peptidase chaperone subunit X)
- PRR14L (proline rich 14 like)
- DNAAF6 (dynein axonemal assembly factor 6)
- ZBTB44 (zinc finger and BTB domain containing 44)
- MEX3B (mex-3 RNA binding family member B)
- PFKM (phosphofructokinase, muscle)
- ELAPOR2 (endosome-lysosome associated apoptosis and autophagy regulator family member 2)
- SRF (serum response factor)
- VPS35 (VPS35 retromer complex component)
- KCNK15 (potassium two pore domain channel subfamily K member 15)
- CCNL1 (cyclin L1)
- LIMCH1 (LIM and calponin homology domains 1)
- MEGF11 (multiple EGF like domains 11)
- TMEM167B (transmembrane protein 167B)
- CCNJ (cyclin J)
- GOSR1 (golgi SNAP receptor complex member 1)
- EPHA8 (EPH receptor A8)
- CAMK2D (calcium/calmodulin dependent protein kinase II delta)
- ZEB1 (zinc finger E-box binding homeobox 1)
- ARHGAP35 (Rho GTPase activating protein 35)
- RRAD (RRAD, Ras related glycolysis inhibitor and calcium channel regulator)
- SERBP1 (SERPINE1 mRNA binding protein 1)
- CPNE3 (copine 3)
- ALG6 (ALG6 alpha-1,3-glucosyltransferase)
- SLC14A1 (solute carrier family 14 member 1 (Kidd blood group))
- DAPP1 (dual adaptor of phosphotyrosine and 3-phosphoinositides 1)
- SLC23A2 (solute carrier family 23 member 2)
- RANBP9 (RAN binding protein 9)
- KCNN4 (potassium calcium-activated channel subfamily N member 4)
- RBM18 (RNA binding motif protein 18)
- CHST11 (carbohydrate sulfotransferase 11)
- NRG2 (neuregulin 2)
- FOXA1 (forkhead box A1)
- PAXBP1 (PAX3 and PAX7 binding protein 1)
- OSBPL9 (oxysterol binding protein like 9)
- BNC2 (basonuclin zinc finger protein 2)
- RBPMS (RNA binding protein, mRNA processing factor)
- SELPLG (selectin P ligand)
- TCF7 (transcription factor 7)
- RSF1 (remodeling and spacing factor 1)
- GALNT2 (polypeptide N-acetylgalactosaminyltransferase 2)
- SNRK (SNF related kinase)
- PTPN12 (protein tyrosine phosphatase non-receptor type 12)
- REM2 (RRAD and GEM like GTPase 2)
- HCN1 (hyperpolarization activated cyclic nucleotide gated potassium channel 1)
- TUBB2B (tubulin beta 2B class IIb)
- BCLAF1 (BCL2 associated transcription factor 1)
- DNAJC3 (DnaJ heat shock protein family (Hsp40) member C3)
- FBXO11 (F-box protein 11)
- ARF1 (ARF GTPase 1)
- TTC19 (tetratricopeptide repeat domain 19)
- CCER1 (coiled-coil glutamate rich protein 1)
- MCFD2 (multiple coagulation factor deficiency 2, ER cargo receptor complex subunit)
- PPM1H (protein phosphatase, Mg2+/Mn2+ dependent 1H)
- MOCS1 (molybdenum cofactor synthesis 1)
- SETBP1 (SET binding protein 1)
- TCF4 (transcription factor 4)
- FBXO45 (F-box protein 45)
- ARHGAP12 (Rho GTPase activating protein 12)
- CLIP3 (CAP-Gly domain containing linker protein 3)
- PTPRE (protein tyrosine phosphatase receptor type E)
- KCNH4 (potassium voltage-gated channel subfamily H member 4)
- IRS1 (insulin receptor substrate 1)
- NEGR1 (neuronal growth regulator 1)
- CACNG3 (calcium voltage-gated channel auxiliary subunit gamma 3)
- N4BP2L1 (NEDD4 binding protein 2 like 1)
- TMEM250 (transmembrane protein 250)
- DENND6A (DENN domain containing 6A)
- KCNN2 (potassium calcium-activated channel subfamily N member 2)
- SMCR8 (SMCR8-C9orf72 complex subunit)
- LHX1 (LIM homeobox 1)
- RAB1A (RAB1A, member RAS oncogene family)
- TMED1 (transmembrane p24 trafficking protein 1)
- FGD6 (FYVE, RhoGEF and PH domain containing 6)
- QKI (QKI, KH domain containing RNA binding)
- ATP2B2 (ATPase plasma membrane Ca2+ transporting 2)
- BMP2 (bone morphogenetic protein 2)
- PRDM12 (PR/SET domain 12)
- TP53INP1 (tumor protein p53 inducible nuclear protein 1)
- SCNN1G (sodium channel epithelial 1 subunit gamma)
- PAX2 (paired box 2)
- ID1 (inhibitor of DNA binding 1)
- PURA (purine rich element binding protein A)
- AREL1 (apoptosis resistant E3 ubiquitin protein ligase 1)
- PCNX1 (pecanex 1)
- PKD2 (polycystin 2, transient receptor potential cation channel)
- EML1 (EMAP like 1)
- RBM20 (RNA binding motif protein 20)
- EXOC5 (exocyst complex component 5)
- KLF3 (KLF transcription factor 3)
- NOL4L (nucleolar protein 4 like)
- DTNB (dystrobrevin beta)
- B3GNT5 (UDP-GlcNAc:betaGal beta-1,3-N-acetylglucosaminyltransferase 5)
- ANKRD12 (ankyrin repeat domain 12)
- TMEM248 (transmembrane protein 248)
- GLUD1 (glutamate dehydrogenase 1)
- HAPSTR1 (HUWE1 associated protein modifying stress responses)
- LRRC59 (leucine rich repeat containing 59)
- STIP1 (stress induced phosphoprotein 1)
- SYNPO2 (synaptopodin 2)
- GNAI3 (G protein subunit alpha i3)
- NUDT4 (nudix hydrolase 4)
- TRMT61A (tRNA methyltransferase 61A)
- PPP2R1A (protein phosphatase 2 scaffold subunit Aalpha)
- CREBZF (CREB/ATF bZIP transcription factor)
- DENND2B (DENN domain containing 2B)
- BTG1 (BTG anti-proliferation factor 1)
- ZC3H12B (zinc finger CCCH-type containing 12B)
- NTRK2 (neurotrophic receptor tyrosine kinase 2)
- RBMS3 (RNA binding motif single stranded interacting protein 3)
- NCOA7 (nuclear receptor coactivator 7)
- SLAIN2 (SLAIN family member 2)
- SYT11 (synaptotagmin 11)
- EHF (ETS homologous factor)
- BACH2 (BACH transcriptional regulator 2)
- ABLIM2 (actin binding LIM protein family member 2)
- TAOK1 (TAO kinase 1)
- ZNF385A (zinc finger protein 385A)
- FZD4 (frizzled class receptor 4)
- DCAF7 (DDB1 and CUL4 associated factor 7)
- DLGAP2 (DLG associated protein 2)
- KIAA1671 (KIAA1671)
- DDHD1 (DDHD domain containing 1)
- AAK1 (AP2 associated kinase 1)
- CMIP (c-Maf inducing protein)
- XPO4 (exportin 4)
- GPR26 (G protein-coupled receptor 26)
- CPLX2 (complexin 2)
- MAVS (mitochondrial antiviral signaling protein)
